Organism: Saccharomyces cerevisiae S288C
Source: Gene Ontology annotations
Aspect: cellular component
Evidence codes: EXP inferred from experiment; IDA direct assay; IEA electronic annotation

Genes annotated directly (6):
- APS3 (Aps3p): located in, EXP PMID:10559961; IEA
- ATG9 (autophagy protein ATG9): located in, EXP PMID:10735854; EXP PMID:14723849; IDA PMID:23129774; IEA
- CHS3 (chitin synthase CHS3): located in, EXP PMID:12928491; EXP PMID:28346351; EXP PMID:8970154; IEA
- VID24 (glucose-induced degradation complex subunit VID24): located in, EXP PMID:9508768; IEA
- RGD3 (Rgd3p): located in, IDA PMID:32941095; IEA
- APM3 (Apm3p): located in, EXP PMID:10559961; IEA

Genes annotated directly: located in, IEA (15):
- APM4 (Apm4p)
- APM2 (Apm2p)
- CLC1 (clathrin light chain CLC1)
- SNA3 (Sna3p)
- RET2 (coatomer subunit delta)
- RET3 (coatomer subunit zeta)
- ATG27 (Atg27p)
- HVG1 (putative GDP-mannose transporter)
- CTR3 (high-affinity Cu transporter CTR3)
- VRG4 (GDP-mannose transporter)
- ROY1 (Roy1p)
- APS2 (Aps2p)
- USO1 (Uso1p)
- CHC1 (clathrin heavy chain)
- APM1 (Apm1p)

Further genes annotated to more specific terms (155):
AGE1, AKR1, ANY1, APL1, APL2, APL3, APL4, APL5, APL6, APS1, ARN1, ARN2, AST1, ATG15, ATG18, ATG20, ATG23, ATG8, BOS1, BRO1, CAN1, CCC2, CCZ1, CDC50, CHM7,
COP1, DID2, DID4, DNF1, DNF3, DOA1, DOA4, DOP1, DRS2, EAR1, EMP70, ENB1, END3, ENT1, ENT2, ENT3, ENT4, ENT5, ERS1, ERV41, EXP1, FAB1, GEF1, GLD1, GLO3,
GPA1, GTR1, GTR2, HFD1, HSE1, HSV2, KTD1, LCB4, LST8, LTV1, MEH1, MIL1, MON1, MON2, MRL1, MST27, MST28, MVB12, MVP1, NEL1, NEO1, NHX1, PAN1, PDR17, PEP12,
PEP3, PEP5, PEP7, PIB1, PSD2, PSG1, PTM1, RAV2, RHO1, RSP5, SAR1, SEC13, SEC16, SEC20, SEC21, SEC22, SEC23, SEC24, SEC26, SEC27, SEC28, SEC31, SEC4, SEC7, SFB2,
SFB3, SIT1, SLA1, SLM4, SNC1, SNC2, SNF7, SNF8, SNX3, SNX4, SNX41, SRN2, SSH4, STP22, STV1, SYN8, TLG1, TLG2, TOR1, UFE1, USE1, VAC14, VMA21, VPS13, VPS15,
VPS16, VPS20, VPS21, VPS24, VPS25, VPS27, VPS28, VPS3, VPS30, VPS33, VPS34, VPS36, VPS38, VPS4, VPS5, VPS501, VPS51, VPS52, VPS53, VPS54, VPS55, VPS60, VPS68, VPS8, VTA1,
VTH1, VTI1, YKT6, YMD8, YPT35

GO term: cytoplasmic vesicle membrane
The lipid bilayer surrounding a cytoplasmic vesicle.
Identifier: GO:0030659
Parent terms: is a vesicle membrane; part of cytoplasmic vesicle
Child terms with annotated genes: endosome membrane (115); transport vesicle membrane (36); Golgi-associated vesicle membrane (27); coated vesicle membrane (52); endocytic vesicle membrane (4); Cvt vesicle membrane (1)
